Organism: Homo sapiens
Source: DSigDB
Evidence: kinase inhibitor profiling, Roche panel

Targets (5):
- PRKACA (protein kinase cAMP-activated catalytic subunit alpha): Ki 5.01187 nM
- PRKG1 (protein kinase cGMP-dependent 1): Ki 2.51189 nM
- PRKG2 (protein kinase cGMP-dependent 2): Ki 3.98107 nM
- ROCK1 (Rho associated coiled-coil containing protein kinase 1): Ki 7.94328 nM
- ROCK2 (Rho associated coiled-coil containing protein kinase 2): Ki 5.01187 nM

Compound: Kinome_1143
